Transcription factor: FOXB2 (forkhead box B2)
Species: Homo sapiens
Database: ChEA3 tissue library, ovary
Content: genes co-expressed with the factor in samples of this tissue

Co-expressed genes (300):
YTHDF2P1, KB-1183D5.16, RP11-385M4.2, AC129492.1, RP11-874G11.1, NAA11, AC006466.5, MAF, CD247, ANKRD24, USF1P1, MPC1L, RP1-203P18.1, NUBP2, ABHD17AP5, IGLV2-18, CD2, CA15P2, IGLV2-33, IGBP1P1, BRWD3, SF3A1, KRTAP10-8, KCNJ4, RPS19P6,
WIPF1, OR7E39P, IL17REL, FIS1, ASAH2B, RNF123, LL22NC03-22A12.12, CBLN3, RPL29P11, AC006499.2, HNRNPA1P76, PARP12, SAMD11P1, IGLV10-67, CREBBP, FAM50B, HECA, CYGB, RP11-357G3.1, AMER1, PPIE, CLEC4GP1, ONECUT1, RP11-571F15.3, DRC5,
TRBV18, RASL12, AC092718.1, DND1P1, TMEM121, NCKAP5L, SLC35E1P1, PTGDR, C1DP3, AKR1D1P1, ANP32AP1, RP1-102E24.6, RP1-37E16.12, IGLV10-54, KMT5AP1, GOLGA6L7, ZNF385A, AKAP13, ADAT3, ACTG1P11, ACTG1P2, IGHV3-22, RP11-399F4.1, ZNF296, CAPN5,
CTD-2616J11.11, SLC35D3, E2F6P2, TRBV20-1, IGLVI-70, POU3F1, ZMIZ1, EGFL8, UBALD1, BATF2, PPARD, NDUFV1, IGLV4-60, RAB42P1, OR52P1, YY1, PPP2R3B, AC090958.1, PTCHD1, SIT1, RP11-534I8.1, PCED1CP, TIAM2, AZIN2, RP11-686G8.1,
SEPHS1P4, GPR148, PPEF1, PCSK1N, RP11-301G21.1, RP1-130H16.18, SMTNL1, RHBDL1, RP11-174O3.3, AC108039.3, CERCAM, CD99L2, RP11-234A1.1, FGD2, RARA, RP11-274B21.3, NCKIPSD, MPEG1, AMH, ESR2, TMEM255B, GPR31, LTA, AC004066.2, RP11-274B21.13,
GDF5, GRIN3B, TMEM259, R3HDM1, MAG, TLE5, PTDSS2, LRRC3C, RBM14-RBM4, C15orf40, TP53I13, ALX4, USH1G, GS1-111G14.1, ELOA3P, HSPA12B, TNRC18P2, YJU2, PPP2R2D, MXRA5Y, CTB-14A14.1, PGM5P4, TMEM121B, TLR9, CCDC78,
OR10Q2P, WDFY2, CSPG4P11, PFN3, STK32C, CCT8L1P, TCL1A, FAM151A, LHPP, WDR86, ROR2, AC114755.7, MRPL53, VASN, RP11-192H23.4, KCNA2, REXO1L12P, INPP5J, ZNHIT2, C6orf132, DPRXP2, LRRC4B, MEX3D, EDC4, ABHD17A,
TTC28, OR2W2P, RP11-795J1.2, GPR45, SLC38A9, DDX54, ARMC5, RP11-291O7.1, PTRH1, NRXN2, PLAC9, RP4-778K6.1, NMRK2, FOXP4, DUS3L, PACSIN1, SPOPL, GSG1L, TCF3, MTAP, DHFR2, NRROS, STRC, CARMIL2, PSKH1,
DNAAF5, MIEF2, PCDH8, ZNF205, YY1P1, PRL, RP11-613E4.4, IGKV1OR2-108, BBS5, KDM2B, CITED4, CTB-133G6.1, AC233755.1, UNKL, ATG101, RCBTB1, RP11-104C4.2, BHLHE23, SLC5A10, PAM16, CNTN2, AC023491.2, RP11-958N24.1, CTD-2302A16.2, RP11-193E15.4,
CETP, CRYBG2, ALK, CPSF1P1, NELFB, DTX1, RP11-69A21.2, KRABD3, LHFPL4, FOXD4, SSPOP, CMTM5, RAD9A, RP11-736N17.11, CHRDL1, MAFIP, ARX, RP13-395E19.2, SACK1C, TOR2A, MRPS21P7, BHLHA9, TMEM132E, E4F1, HRK,
GPRC5B, ADAMTS10, KRTAP5-6, RP11-85L21.5, TGFBR3L, HNRNPA1P25, AC007395.4, CYP46A4P, JAZF1, SRGAP3, SAPCD2P4, ANKRD61, SLC35E4, C11orf86, PPY2P, HAGHL, TEDC1, PCDHA1, MGAT3, NAB2, NOTCH3, MAPK8IP3, AC012358.4, PRR23A, PRSS38,
PRR22, CADM3, SLC22A14, LRFN4, LRP5, DNPH1, TELO2, MAMLD1, SLC60A1, INTS1, PPAN, IZUMO4, ATP5MC1P5, TSC2, CORO1B, KEAP1, IRX1P1, SP100, WDR24, EXOC3L1, BTN2A2, MPPE1P1, CHTF18, LIN28AP1, PRKAR1B
